increased rate of mitotic spindle elongation during anaphase B
Schizosaccharomyces pombe, PomBase single-locus phenotype annotations

A cellular process phenotype observed in the vegetative growth phase of the life cycle in which the rate, or speed, of mitotic spindle elongation is increased during anaphase B.

Identifier: FYPO:0005976
Synonyms: increased rate of mitotic spindle elongation during anaphase B during vegetative growth; increased rate of mitotic spindle elongation during mitotic anaphase B; increased rate of mitotic spindle extension during anaphase B; increased rate of spindle elongation during anaphase B of mitosis
Parent terms: is a increased rate of mitotic spindle elongation

Genes whose perturbation gives this phenotype (2):
- asp1 (inositol hexakisphosphate kinase/inositol pyrophosphate synthase): asp1-D333A (amino_acid_mutation, Not assayed or wild type, microscopy) PMID:27697865
- dis1 (TOG/XMAP215 microtubule plus end tracking polymerase Dis1): dis1-LAPA (amino_acid_mutation, Not assayed or wild type, cell growth assay) PMID:27872152
